Pathway: Validated targets of C-MYC transcriptional repression
Species: Rattus norvegicus
Database: NCI-Nature Pathway Interaction Database, Enrichment Map gene sets
Note: members projected from human orthologs

Genes (58):
Aldh9a1, Bcl2, Brca1, Ccl5, Ccnd1, Cdkn1a, Cdkn1b, Cdkn2b, Cebpa, Cflar, Clu, Col1a2, Creb1, Csde1, Ddit3, Dkk1, Dnmt3a, Dntt, Erbb2, Foxo3, Fth1, Gadd45a, Gfi1, Gtf2h2, Hdac1,
Hdac3, Hmgcs2, Id2, Irf8, Itga6, Itgb1, Itgb4, Lgals1, Max, Myc, Ndrg1, Ndrg2, Nfya, Nfyb, Nfyc, Pdgfrb, Ptpa, Rbl1, Sfrp1, Sfxn3, Slc11a1, Smad2, Smad3, Smad4, Sp1,
Spi1, Tbp, Tjp2, Tmem126a, Tsc2, Wnt5a, Zbtb17, Zfp36l1
